Organism: Homo sapiens
Source: DisGeNET, all sources
Class: Disease or Syndrome

Score 0.1 to 0.3 (9):
CXCL8, NAP1L1, NAPSA, ACOT8, NCKAP1, TRMO, AZI2, NAA25, TAB3

Score below 0.1, mostly text-mined (97):
- GLUD1 (glutamate dehydrogenase 1)
- MAX (MYC associated transcriptional regulator X)
- UGDH (UDP-glucose 6-dehydrogenase)
- H6PD (hexose-6-phosphate dehydrogenase/glucose 1-dehydrogenase)
- CRYL1 (crystallin lambda 1)
- IL6 (interleukin 6)
- LIF (LIF interleukin 6 family cytokine)
- SLC9A6 (solute carrier family 9 member A6)
- ACTB (actin beta)
- ALB (albumin)
- CD37 (CD37 molecule)
- DECR1 (2,4-dienoyl-CoA reductase 1)
- MEFV (MEFV innate immunity regulator, pyrin)
- TLR5 (toll like receptor 5)
- TPI1 (triosephosphate isomerase 1)
- SUMF2 (sulfatase modifying factor 2)
- GOLPH3 (golgi phosphoprotein 3)
- ATP7B (ATPase copper transporting beta)
- CFB (complement factor B)
- BRCA2 (BRCA2 DNA repair associated)
- CD1D (CD1d molecule)
- CD40LG (CD40 ligand)
- CDC42 (cell division cycle 42)
- ERCC8 (ERCC excision repair 8, CSA ubiquitin ligase complex subunit)
- CRHR2 (corticotropin releasing hormone receptor 2)
- CSF2 (colony stimulating factor 2)
- CSH1 (chorionic somatomammotropin hormone 1)
- CSH2 (chorionic somatomammotropin hormone 2)
- CTAA1 (cataract, anterior polar 1)
- ACE (angiotensin I converting enzyme)
- DEFA5 (defensin alpha 5)
- SLC26A3 (solute carrier family 26 member 3)
- TSC22D3 (TSC22 domain family member 3)
- EGF (epidermal growth factor)
- FANCD2 (FA complementation group D2)
- FOS (Fos proto-oncogene, AP-1 transcription factor subunit)
- FOSB (FosB proto-oncogene, AP-1 transcription factor subunit)
- FYN (FYN proto-oncogene, Src family tyrosine kinase)
- GAPDH (glyceraldehyde-3-phosphate dehydrogenase)
- HCCS (holocytochrome c synthase)
- HSPA9 (heat shock protein family A (Hsp70) member 9)
- HSP90AA1 (heat shock protein 90 alpha family class A member 1)
- HSPD1 (heat shock protein family D (Hsp60) member 1)
- IFNG (interferon gamma)
- IL1B (interleukin 1 beta)
- IL2 (interleukin 2)
- JUN (Jun proto-oncogene, AP-1 transcription factor subunit)
- JUNB (JunB proto-oncogene, AP-1 transcription factor subunit)
- JUND (JunD proto-oncogene, AP-1 transcription factor subunit)
- LAMC2 (laminin subunit gamma 2)
- LBR (lamin B receptor)
- LDLR (low density lipoprotein receptor)
- LNPEP (leucyl and cystinyl aminopeptidase)
- LYZ (lysozyme)
- NHS (NHS actin remodeling regulator)
- NTS (neurotensin)
- P2RY6 (pyrimidinergic receptor P2Y6)
- SERPINB6 (serpin family B member 6)
- PPIA (peptidylprolyl isomerase A)
- PSEN1 (presenilin 1)
- RAC1 (Rac family small GTPase 1)
- RHO (rhodopsin)
- S100A10 (S100 calcium binding protein A10)
- CCL2 (C-C motif chemokine ligand 2)
- SOX2 (SRY-box transcription factor 2)
- SREBF2 (sterol regulatory element binding transcription factor 2)
- TAC1 (tachykinin precursor 1)
- TACR1 (tachykinin receptor 1)
- TGFB1 (transforming growth factor beta 1)
- TLR4 (toll like receptor 4)
- TXNRD1 (thioredoxin reductase 1)
- VEGFA (vascular endothelial growth factor A)
- HSD17B6 (hydroxysteroid 17-beta dehydrogenase 6)
- PER2 (period circadian regulator 2)
- HACD1 (3-hydroxyacyl-CoA dehydratase 1)
- MAPKAPK2 (MAPK activated protein kinase 2)
- TOX (thymocyte selection associated high mobility group box)
- RIDA (reactive intermediate imine deaminase A)
- CAP1 (cyclase associated actin cytoskeleton regulatory protein 1)
- SORBS1 (sorbin and SH3 domain containing 1)
- PHB2 (prohibitin 2)
- NT5C2 (5'-nucleotidase, cytosolic II)
- MCF2L2 (MCF.2 cell line derived transforming sequence-like 2)
- SYNM (synemin)
- CELA3B (chymotrypsin like elastase 3B)
- BRD4 (bromodomain containing 4)
- OPTC (opticin)
- IL37 (interleukin 37)
- EXOSC3 (exosome component 3)
- SUCO (SUN domain containing ossification factor)
- IL23A (interleukin 23 subunit alpha)
- LSR (lipolysis stimulated lipoprotein receptor)
- IL17D (interleukin 17D)
- MYDGF (myeloid derived growth factor)
- AICDA (activation induced cytidine deaminase)
- IL27 (interleukin 27)
- CCR2 (C-C motif chemokine receptor 2)

Disease: Clostridium; difficile (disorder)
UMLS: C1411966
